Set: QARS
Species: Homo sapiens
Database: Harmonizome dataset Pathway Commons Protein-Protein Interactions
Description: glutaminyl-tRNA synthetase. Aminoacyl-tRNA synthetases catalyze the aminoacylation of tRNA by their cognate amino acid. Because of their central role in linking amino acids with nucleotide triplets contained in tRNAs, aminoacyl-tRNA synthetases are thought to be among the first proteins that appeared in evolution. In metazoans, 9 aminoacyl-tRNA synthetases specific for glutamine (gln), glutamic acid (glu), and 7 other amino acids are associated within a multienzyme complex. Although present in eukaryotes, glutaminyl-tRNA synthetase (QARS) is absent from many prokaryotes, mitochondria, and chloroplasts, in which Gln-tRNA(Gln) is formed by transamidation of the misacylated Glu-tRNA(Gln). Glutaminyl-tRNA synthetase belongs to the class-I aminoacyl-tRNA synthetase family. Alternative splicing results in multiple transcript variants. [provided by RefSeq, Jan 2013] (NCBI Entrez Gene Database, 5859)
Link: http://www.ncbi.nlm.nih.gov/gene/5859
Set type: interacting protein
Association: protein-protein associations from low-throughput or high-throughput protein-protein interaction data
Measurement: association by data aggregation

Genes (1638):
A1CF AAK1 AARS1 ABCD1 ABCD3 ABCE1 ABCF1 ABT1 ACACA ACAT1 ACLY ACO2 ACOT13 ACOT8 ACOT9 ACOX1 ACP1 ACSM3 ACTBL2 ACTC1 ACTG1 ACTG2 ACTL6A ACTN1 ACTN2
ACTN3 ACTN4 ACTR2 ACTR3 ADAMTSL4 ADD1 ADD3 ADK AFDN AFG3L2 AGBL1 AGFG1 AGPAT5 AGRN AHCY AHNAK AIFM1 AIMP1 AIMP2 AK2 AKAP1 AKAP8 AKAP8L AKR1C1 AKR7A2
ALAD ALB ALDH18A1 ALDH1B1 ALDH1L2 ALDH2 ALDH3A2 ALDOA ALKBH5 ALYREF ANKHD1 ANKRD17 ANP32A ANP32B ANXA1 ANXA2 ANXA7 AP1B1 AP2A1 AP2A2 AP2B1 AP2M1 AP2S1 AP3B1 APEH
APEX1 API5 APOB APOBEC3C APOE APP APRT AQR ARCN1 ARF5 ARF6 ARFGEF2 ARG1 ARHGAP4 ARHGEF1 ARHGEF2 ARHGEF7 ARL2 ARPC3 ARPC4 ARRB1 ASAH1 ASCC3 ASF1A ASL
ASNS ASPH ATAD1 ATAD3A ATAD3C ATG7 ATIC ATL3 ATP1A1 ATP1A2 ATP1A3 ATP1A4 ATP2A1 ATP2A2 ATP2A3 ATP2B1 ATP2B2 ATP2B3 ATP2B4 ATP4A ATP5F1A ATP5F1B ATP5F1C ATP5F1D ATP5ME
ATP5PB ATP5PD ATP5PO ATP6V1A ATP6V1B2 ATP6V1H ATXN10 ATXN2L AUH AURKA AURKB AZI2 BABAM2 BAG2 BAG6 BCAP31 BCAS2 BCLAF1 BLVRB BMP2K BMS1 BOLA2 BROX BUB3 BUD23
BUD31 BYSL BZW2 C19orf53 C1QBP CACYBP CAD CALCOCO2 CALD1 CALR CAMK1D CAMK2D CAMK2G CAMKK2 CAND1 CANX CAP1 CAPN1 CAPN2 CAPNS1 CAPRIN1 CAPZA1 CAPZB CARD9 CARS1
CAT CAVIN1 CAVIN3 CBL CBX3 CCAR1 CCDC124 CCDC86 CCDC88C CCNT1 CCT2 CCT3 CCT4 CCT5 CCT6A CCT7 CCT8 CD2AP CDC37 CDC42 CDC5L CDK1 CDK2 CDK2AP1 CDK3
CDK4 CDKN1A CDKN2AIP CELF1 CELF2 CFAP410 CFL1 CHCHD1 CHCHD3 CHD3 CHD4 CHI3L1 CHLSN CHMP2A CHMP4B CIRBP CKAP4 CKAP5 CLGN CLIC1 CLIC2 CLIC5 CLNS1A CLPB CLPX
CLTA CLTB CLTC CMYA5 CNBP CNN2 CNOT1 CNOT10 CNOT11 CNOT3 CNP COASY COBLL1 COL17A1 COL8A1 COLGALT1 COMT COPA COPB1 COPB2 COPE COPG1 COPG2 CORO1B CORO1C
CORO7 CPNE1 CPNE3 CPSF1 CPSF2 CPSF3 CPSF6 CPSF7 CPT1A CRYBG1 CSDE1 CSE1L CSNK1A1 CSNK2A1 CSNK2B CSTF1 CSTF2 CSTF3 CTCF CTNND1 CTPS1 CTPS2 CTSD CTSH CUL1
CUL3 CUL4A CUL4B CWF19L1 CYCS CYFIP1 CYFIP2 CYRIA CYRIB DAB2 DAP3 DARS1 DARS2 DAZAP1 DBN1 DBR1 DCD DCTN2 DDB1 DDOST DDR1 DDRGK1 DDX1 DDX17 DDX18
DDX20 DDX21 DDX23 DDX27 DDX28 DDX39B DDX3X DDX3Y DDX42 DDX46 DDX47 DDX5 DDX50 DDX54 DDX55 DDX56 DDX6 DECR1 DECR2 DHCR24 DHCR7 DHRS2 DHX15 DHX16 DHX30
DHX38 DHX8 DHX9 DIAPH1 DIMT1 DIS3 DKC1 DLAT DLD DLST DNAH1 DNAJA1 DNAJA2 DNAJB1 DNAJB5 DNAJB6 DNAJC10 DNAJC13 DNAJC7 DNAJC9 DNM1 DNM1L DNM2 DNM3 DNMT1
DOCK8 DPPA4 DPY30 DPYSL2 DRG1 DSC1 DSG1 DSP DST DTYMK DUS3L DUSP11 DYNC1H1 DYNC1I2 DYNC1LI1 DYNC1LI2 DYNLL1 EBNA1BP2 ECPAS EDC4 EEA1 EEF1B2 EEF1D EEF1E1 EEF1G
EEF2 EFTUD2 EGFR EHHADH EIF2AK2 EIF2B2 EIF2B3 EIF2S1 EIF2S2 EIF2S3 EIF3A EIF3B EIF3C EIF3D EIF3E EIF3F EIF3G EIF3H EIF3I EIF3K EIF3L EIF3M EIF4A1 EIF4A2 EIF4A3
EIF4B EIF4E EIF4G1 EIF4G2 EIF4G3 EIF4H EIF5 EIF5B ELAVL1 ELMO2 EMD EMG1 EML4 ENO1 EPB41 EPB41L1 EPB41L2 EPN1 EPPK1 EPRS1 EPS15 EPS15L1 ERGIC3 ERH ERI1
ERLIN1 ERLIN2 ESD ESF1 ESYT1 ESYT2 ETF1 EWSR1 EXOC5 EXOSC10 EXOSC4 EXOSC5 EXOSC6 EZR FAF2 FAM120A FAR1 FARP1 FARSB FASN FASTKD2 FAU FBL FBXO22 FCF1
FDFT1 FEN1 FER FERMT3 FGFBP1 FHOD1 FIP1L1 FKBP4 FKBP8 FLG2 FLII FLNA FLNB FLNC FLOT1 FLOT2 FMR1 FN1 FSCN1 FUBP1 FUBP3 FUS FXR1 G3BP1 G3BP2
G6PD GADD45A GAK GALE GALK1 GANAB GAPDH GAR1 GARS1 GART GCN1 GDI2 GEMIN4 GEMIN5 GFPT1 GFPT2 GLRX3 GLUD1 GMPS GNA12 GNA13 GNAI2 GNAI3 GNAL GNAO1
GNAS GNAT3 GNB1L GNL2 GNL3 GOLGA2 GOLGA7 GOLGB1 GP1BB GPATCH4 GPKOW GPRC5A GRB2 GRB7 GRK2 GRK3 GRPEL1 GRWD1 GSK3A GSK3B GSN GSTK1 GSTO1 GSTP1 GTF2B
GTF2E1 GTF2E2 GTF2I GTF3C1 GTF3C2 GTF3C4 GTF3C5 GTPBP1 GTPBP10 GTPBP4 GUF1 GVINP1 GYS1 H1-0 H1-1 H1-10 H1-2 H1-3 H1-4 H1-5 H2AC1 H2AX H2AZ2 H2BC11 H2BC12L
H2BC13 H2BC7 H3-3A H3-4 H4C6 HACD3 HADHA HADHB HARS1 HARS2 HAT1 HAX1 HBA2 HBE1 HBG1 HBG2 HBZ HDAC1 HDAC5 HDAC6 HDLBP HEATR1 HEATR3 HEBP1 HEXIM1
HEXIM2 HIP1 HIP1R HK2 HKDC1 HMGA1 HMGB1 HMGB2 HMGB3 HNF4A HNRNPA0 HNRNPA1 HNRNPA2B1 HNRNPA3 HNRNPAB HNRNPC HNRNPCL1 HNRNPD HNRNPDL HNRNPF HNRNPH1 HNRNPH2 HNRNPH3 HNRNPK HNRNPL
HNRNPLL HNRNPM HNRNPR HNRNPU HNRNPUL1 HNRNPUL2 HP1BP3 HPSE HRNR HS2ST1 HSD17B10 HSD17B4 HSDL2 HSP90AA1 HSP90AA2P HSP90AA4P HSP90AB1 HSP90AB2P HSP90AB4P HSP90B1 HSPA1B HSPA4 HSPA5 HSPA8 HSPA9
HSPB1 HSPD1 HSPE1 HSPG2 HSPH1 HTATSF1 IARS1 IDH1 IDH2 IDI1 IDS IFI16 IGF2BP1 IGF2BP2 IGF2BP3 IGF2R IGHG1 IK IKBIP IKBKB IKBKE IKBKG ILF2 ILF3 ILK
ILKAP IMMT IMP3 IMPDH2 INPPL1 IPO4 IPO5 IPO7 IPO8 IPO9 IQGAP1 IQGAP2 IRF1 IRS4 IST1 ITGA4 ITGA5 ITGAV ITGB1 ITGB2 ITGB4 ITSN2 JUP KANK2 KARS1
KCNAB2 KCNE3 KCTD12 KHDRBS1 KHSRP KIDINS220 KIF2C KIF5A KIF5B KIF5C KLB KLC1 KPNA2 KPNB1 KRT1 KRT10 KRT13 KRT14 KRT15 KRT16 KRT17 KRT18 KRT19 KRT2 KRT31
KRT4 KRT5 KRT6A KRT6B KRT7 KRT73 KRT77 KRT78 KRT8 KRT80 KRT9 KTN1 LAD1 LAMA5 LAMB2 LAMTOR3 LANCL1 LARP1 LARP4 LARP4B LARS1 LASP1 LCP1 LDHA LDHB
LGALS1 LGALS3BP LIG3 LIMA1 LIN7C LMAN2 LMNA LMNB1 LONP1 LPCAT1 LPCAT2 LRBA LRPPRC LRRC47 LRRC59 LRRC8C LSG1 LSM1 LSM12 LSM14A LSM14B LSM2 LSM3 LSM4 LSM6
LSM7 LUC7L LUC7L2 LUC7L3 LYAR LYPLA1 LYPLA2 LYZ M6PR MACF1 MACROD1 MACROH2A1 MAGED1 MAGT1 MAP1B MAP1S MAP3K11 MAP3K14 MAP3K5 MAP4 MAP4K4 MAPK1 MAPK14 MAPK8 MAPRE1
MARCKS MARCKSL1 MARK1 MARK2 MARK3 MARK4 MARS1 MATR3 MBNL1 MCM2 MCM3 MCM4 MCM5 MCM6 MCM7 MDH2 MDN1 ME2 MED1 MELK MEMO1 MET METTL1 MGME1 MICU1
MICU2 MIF MLEC MLF2 MOGS MPG MPHOSPH10 MPO MPP1 MRE11 MRM1 MRPL11 MRPL12 MRPL13 MRPL15 MRPL16 MRPL18 MRPL19 MRPL40 MRPL41 MRPL43 MRPL48 MRPL9 MRPS11 MRPS12
MRPS14 MRPS15 MRPS16 MRPS17 MRPS18B MRPS18C MRPS2 MRPS22 MRPS23 MRPS26 MRPS27 MRPS28 MRPS31 MRPS34 MRPS35 MRPS6 MRPS7 MRPS9 MRTO4 MSH2 MSH6 MSN MTA2 MTDH MTFMT
MTHFD1 MTHFD1L MTREX MVP MYBBP1A MYH10 MYH9 MYL12B MYL4 MYL6 MYO18A MYO1E MYO1F NAA15 NAA38 NACA NAP1L1 NAPA NAPG NARS1 NARS2 NAT10 NCAPD3 NCAPG NCBP1
NCKAP1L NCSTN NDUFA2 NDUFA5 NDUFA9 NDUFS1 NDUFS3 NDUFV2 NECAP2 NEDD8 NEK9 NELFA NELFB NELFCD NELFE NFATC2IP NHP2 NIBAN1 NIP7 NIPSNAP1 NIPSNAP2 NME1 NME2 NMT1 NOA1
NOB1 NOC2L NOC3L NOC4L NOLC1 NOM1 NOMO1 NONO NOP14 NOP16 NOP2 NOP53 NOP56 NOP58 NOP9 NPLOC4 NPM1 NQO1 NQO2 NRDC NSF NSRP1 NSUN2 NTPCR NUAK1
NUCLEOLIN NUDC NUDT21 NUFIP2 NUMA1 NUP155 NUP188 NUP205 NUP210 NUP214 NUP93 NUSAP1 NXF1 OGDH OGDHL OLA1 OPLAH OTULINL P4HA2 P4HB PA2G4 PABPC1 PABPC3 PABPC4 PABPN1
PAFAH1B2 PAFAH1B3 PAICS PARN PARP1 PATL1 PBXIP1 PCBP1 PCBP2 PCCA PCCB PCM1 PCMT1 PCNA PDAP1 PDCD10 PDCD5 PDCD6 PDCD6IP PDF PDHA1 PDHB PDIA4 PDIA6 PDLIM5
PDPK1 PECR PEG10 PEG3 PELP1 PES1 PFDN2 PFKL PFKP PFN1 PGAM5 PGD PGK1 PHB1 PHB2 PHF5A PHGDH PHLDA3 PI4KA PICALM PIGK PIK3R2 PIK3R3 PIM1 PIN1
PIP4K2A PKM PKN1 PKN2 PKP3 PLAA PLCD3 PLEC PLIN3 PLK1 PLOD1 PLRG1 PLS1 PLS3 PMVK PNN PNO1 PNP PNPLA6 POLD1 POLD2 POLD3 POLDIP3 POLR1A POLR1C
POLR1G POLR2A POLR2B POLR2C POLR2E POLR2H POLR2I POLR3A POLR3C POLR3D POLRMT POP1 POP4 POP5 PPA1 PPA2 PPIA PPID PPIH PPIL1 PPIL4 PPL PPP1CA PPP1CB PPP1CC
PPP1R10 PPP2CA PPP2CB PPP2R1A PPP2R2A PPT1 PRDX1 PRDX2 PRDX3 PRDX6 PRKAA1 PRKAA2 PRKAB1 PRKAB2 PRKACA PRKACB PRKAG1 PRKAG2 PRKCA PRKCB PRKCD PRKCI PRKCSH PRKDC PRMT1
PRMT5 PRP4K PRPF19 PRPF3 PRPF31 PRPF4 PRPF6 PRPF8 PRPS2 PRR4 PRRC2A PRRC2C PSMA1 PSMA2 PSMA3 PSMA4 PSMA5 PSMA6 PSMA7 PSMB1 PSMB2 PSMB3 PSMB4 PSMB5 PSMB6
PSMC1 PSMC2 PSMC3 PSMC4 PSMC5 PSMC6 PSMD1 PSMD11 PSMD12 PSMD13 PSMD14 PSMD2 PSMD3 PSMD4 PSMD6 PSMD7 PSMD9 PSME3 PSMG1 PSMG2 PSPC1 PTBP1 PTBP3 PTCD1 PTCD3
PTGES3 PTK2B PTPN11 PTPN23 PTRH2 PUF60 PUM1 PUM3 PUS1 PUS7 PUS7L PYCR1 PYCR3 QKI RAB10 RAB11B RAB35 RAB5C RAB7A RAC1 RAC2 RACK1 RAD50 RAE1 RALY
RAMAC RAN RANBP1 RANBP2 RANGAP1 RAP1B RAP2B RARS1 RARS2 RASAL3 RAVER1 RBBP4 RBBP7 RBM10 RBM12 RBM14 RBM15 RBM17 RBM19 RBM22 RBM26 RBM27 RBM3 RBM39 RBM4
RBM42 RBMX RCC1 RCC2 RCN1 RCN2 RECQL RFC1 RFC2 RFC3 RFC4 RFC5 RNASEH1 RNF11 RNF2 RNH1 RNMT RNPEP RPA1 RPA2 RPL10 RPL10A RPL11 RPL12 RPL13
RPL13A RPL14 RPL15 RPL17 RPL18 RPL18A RPL19 RPL21 RPL22 RPL23 RPL23A RPL24 RPL26 RPL26L1 RPL27 RPL27A RPL28 RPL29 RPL3 RPL30 RPL31 RPL32 RPL35 RPL35A RPL36
RPL36A RPL37 RPL37A RPL38 RPL4 RPL5 RPL6 RPL7 RPL7A RPL8 RPLP0 RPLP1 RPLP2 RPN1 RPN2 RPP30 RPP38 RPS10 RPS11 RPS12 RPS13 RPS14 RPS15 RPS15A RPS16
RPS17 RPS18 RPS19 RPS19BP1 RPS2 RPS20 RPS21 RPS23 RPS24 RPS25 RPS26 RPS27 RPS28 RPS29 RPS3 RPS3A RPS4X RPS4Y1 RPS4Y2 RPS5 RPS6 RPS6KA1 RPS6KA2 RPS6KA3 RPS6KA4
RPS6KA6 RPS7 RPS8 RPS9 RPSA RRBP1 RRM1 RRP12 RRS1 RSL1D1 RSU1 RTCA RTCB RTRAF RUVBL1 RUVBL2 RXRB S100A10 S100A7 S100A8 S100A9 SACK1H SAFB2 SAR1A SAR1B
SARS1 SART1 SART3 SAV1 SCAF11 SCAF4 SCAMP3 SCAP SCCPDH SCFD2 SCRIB SCYL1 SDAD1 SDCBP SDCCAG8 SDHA SDHB SEC13 SEC16A SEC22B SEC23B SEC24C SEC31A SEC61B SEC63
SEPSECS SEPTIN2 SEPTIN7 SEPTIN9 SERBP1 SERPINB12 SERPINB8 SERPINH1 SET SF1 SF3A1 SF3A2 SF3A3 SF3B1 SF3B2 SF3B3 SF3B4 SF3B5 SFPQ SFXN3 SGPL1 SH3BP1 SHMT2 SIK2 SIK3
SIPA1 SIRAL1 SLC1A3 SLC1A5 SLC25A1 SLC25A12 SLC25A13 SLC25A24 SLC25A3 SLC25A5 SLC25A6 SLC27A2 SLC2A1 SLC3A2 SLC7A5 SLIRP SLTM SMAD9 SMAP2 SMARCA4 SMARCA5 SMARCAL1 SMARCB1 SMARCC1 SMC2
SMC4 SMCHD1 SMN2 SMU1 SMURF2 SNAP23 SND1 SNRNP200 SNRNP40 SNRNP70 SNRPA SNRPA1 SNRPB SNRPB2 SNRPC SNRPD1 SNRPD2 SNRPD3 SNRPE SNRPF SNU13 SNX3 SOX15 SPATS2L SPR
SPTAN1 SPTBN1 SQOR SQSTM1 SREK1 SRI SRM SRP14 SRP9 SRPK1 SRPRA SRPRB SRRT SRSF1 SRSF11 SRSF2 SRSF3 SRSF4 SRSF5 SRSF6 SRSF7 SRSF9 SSB SSBP1 SSR4
SSRP1 ST13 STAT3 STAT5B STAU1 STIP1 STK10 STK3 STK33 STK4 STMN1 STOM STON2 STRAP STX4 STXBP2 STXBP3 SUB1 SUMO1 SUMO2 SUN2 SUPT4H1 SUPT5H SUPV3L1 SURF4
SYK SYMPK SYNCRIP SYNE1 TAF15 TAGLN2 TANK TARDBP TARS1 TARS2 TBC1D15 TBK1 TBKBP1 TBL2 TCERG1 TCP1 TECR TFAM TFB2M TFG TFPI TFRC TGM2 TGM3 THBS1
THOC2 THRAP3 THUMPD1 TIA1 TIAL1 TIMM50 TJP1 TJP2 TK1 TKT TLN1 TMED10 TMED2 TMED9 TMEM109 TMEM214 TMPO TNIK TNK1 TNK2 TNPO1 TNPO2 TOE1 TOMM34 TOP1
TOP2A TOX4 TP53 TP53BP1 TPM3 TPP1 TPR TRA2B TRAF2 TRAP1 TRIM25 TRIM28 TRIM29 TRIP13 TRMT1 TRMT112 TRMT2A TRMT6 TRMT61A TRMT61B TSC22D1 TSLIG2 TSLIG3A TSLIG3B TSN
TSR1 TTC9C TTLL12 TTN TTR TUBA1B TUBA1C TUBA4A TUBAL3 TUBB TUBB1 TUBB2A TUBB3 TUBB4A TUBB4B TUBB6 TUBB8 TUFM TXLNA TXN TYMS U2AF1 U2AF2 U2SURP UBA1
UBA52 UBA7 UBAP2L UBC UBD UBE2L3 UBE2M UBE2N UBE2NL UBE3C UBL5 UBR4 UBR5 UCK2 UFL1 UHRF1 ULK3 UPF1 UQCRC2 USP10 USP15 USP39 USP7 UTP14A UTP18
UTP23 UTP3 UTRN VAMP8 VAPA VARS1 VARS2 VASP VBP1 VCAM1 VCL VCP VDAC1 VDAC2 VIM VPS26A VPS28 VPS35 VTA1 WASHC5 WDR36 WDR77 XAB2 XPO1 XPO4
XPO5 XPO7 XPOT XRCC1 XRCC4 XRCC5 XRCC6 XRN2 YARS1 YARS2 YBEY YBX1 YBX3 YES1 YTHDF2 YTHDF3 YWHAB YWHAE YWHAG YWHAH YWHAQ YWHAZ ZC3H11A ZC3H14 ZC3H15
ZC3H4 ZC3HAV1 ZCCHC3 ZCCHC8 ZFP91 ZFR ZMPSTE24 ZNF326 ZNF787 ZRANB2 ZW10 ZWILCH ZYX
